Organism: Danio rerio
Source: Gene Ontology annotations
Aspect: biological process
Evidence codes: IBA biological aspect of ancestor

Genes annotated directly (1):
- tns1b (tensin 1b): involved in, IBA

GO term: fibroblast migration
Cell migration that is accomplished by extension and retraction of a fibroblast pseudopodium. A fibroblast is a connective tissue cell which secretes an extracellular matrix rich in collagen and other macromolecules.
Identifier: GO:0010761
Synonyms: fibroblast cell migration
Parent terms: is a ameboidal-type cell migration
